# galactose 3-O-sulfotransferase activity

Organism: Bos taurus
Source: Gene Ontology annotations
Aspect: molecular function
Evidence codes: IBA biological aspect of ancestor; IEA electronic annotation

Catalysis of the reaction: N-acetyllactosamine + 3'-phosphoadenosine 5'-phosphosulfate = 3-sulfo-N-acetyllactosamine + adenosine 3',5'-bisphosphate. N-acetyllactosamine residues are found in a number of different carbohydrate types. N-acetyllactosamine can also be written as Gal-beta-(1,4)-GlcNAc.

Genes annotated directly (4):
- GAL3ST2 (galactose-3-O-sulfotransferase 2): enables, IBA; IEA
- GAL3ST3 (galactose-3-O-sulfotransferase 3): enables, IBA; IEA
- GAL3ST4 (galactose-3-O-sulfotransferase 4): enables, IBA; IEA
- GAL3ST1 (galactose-3-O-sulfotransferase 1): enables, IEA

Identifier: GO:0050694
Synonyms: Gal-3-O-sulfotransferase activity; galactose 3-O-sulphotransferase activity
Parent terms: is a sulfotransferase activity
Child terms with annotated genes: galactosylceramide sulfotransferase activity (4)
